intraciliary transport
Canis lupus familiaris, Gene Ontology annotations

The bidirectional movement of large protein complexes along microtubules within a cilium, mediated by motor proteins.

Identifier: GO:0042073
Synonyms: intraflagellar transport; intraflagellar transport involved in cilium organization; intraflagellar transport involved in microtubule-based flagellum organisation
Parent terms: is a transport along microtubule; part of cilium organization
Child terms with annotated genes: intraciliary anterograde transport (5); intraciliary retrograde transport (17); intraciliary transport involved in cilium assembly (6)
Aspect: biological process
Evidence codes: IBA biological aspect of ancestor; IEA electronic annotation; ISS sequence or structural similarity

Genes annotated directly (5):
- IFT27 (intraflagellar transport 27): involved in, IEA; IBA
- IFT46 (intraflagellar transport 46): involved in, IEA; IBA
- IFT81 (intraflagellar transport 81): involved in, IEA; IBA
- MAK (male germ cell associated kinase): involved in, IBA
- RPGR (retinitis pigmentosa GTPase regulator): involved in, ISS

Genes annotated directly: involved in, IBA; IEA (8):
IFT88 IFT172 IFT57 CILK1 LCA5 TTC30A IFT54 DYNC2I2

Genes annotated directly: involved in, IEA (10):
DYNC2I1, IFT122, IFT140, IFT25, IFT52, IFT56, IFT74, KIF3B, LCA5L, WDR35

Further genes annotated to more specific terms (13):
CEP131 WDR19 SSX2IP IFT43 GRK2 DYNLT2B PCM1 DYNLL1 TTC21B A0A8I3NTK6 LOC119869086 DYNC2LI1 TTC21A
